# parasegment 12

Organism: Drosophila melanogaster
Source: Alliance of Genome Resources curated wild-type expression

Embryonic metameric unit comprising the posterior compartment of abdominal segment 6 and the anterior compartment of abdominal segment 7.

Genes expressed here (12):
- abd-A (abdominal A): (embryonic stage 12, immunohistochemistry) PMID:2276626; (embryonic stage 7, immunohistochemistry) PMID:2276626; 9 more
- Abd-B (Abdominal B): (embryonic stage 11, immunohistochemistry) PMID:16319117; (embryonic stage 11, in situ reporter) PMID:7600996; 12 more
- Antp (Antennapedia): (embryonic stage 11, in situ reporter) PMID:7907545
- dpp (decapentaplegic): (embryonic stage, RNA in situ) PMID:1973634; (embryonic stage 13, in situ reporter) PMID:7906203
- eve (even skipped): (embryonic stage 10, immunohistochemistry) PMID:8575330; (embryonic stage 11, immunohistochemistry) PMID:8575330
- eya (eyes absent): (embryonic stage 11, immunohistochemistry) PMID:19389345
- ftz (fushi tarazu): (embryonic stage 7, immunohistochemistry) PMID:2276626; (late extended germ band stage, transcript expression) PMID:2877745; 39 more
- Hmgcr (HMG Coenzyme A reductase): (embryonic stage, RNA in situ) PMID:9853754
- lncRNA:iab4 (long non-coding RNA:iab4): (late extended germ band stage, RNA in situ) PMID:18172161; (embryonic stage 8, RNA in situ) PMID:18172161; 13 more
- mir-iab-4 (mir-iab-4 stem loop): (embryonic stage 5, RNA in situ) PMID:18172163
- opa (odd paired): (embryonic stage 16, RNA in situ) PMID:7781900; (embryonic stage 15, RNA in situ) PMID:7781900; 3 more
- Ubx (Ultrabithorax): (embryonic stage 14, in situ reporter) PMID:1680046; (embryonic stage 7, in situ reporter) PMID:1680046; 43 more

Further genes annotated to more specific terms (1):
T48

Identifier: FBbt:00000150
Parent terms: is a parasegment
Child terms with annotated genes: abdominal segment 7 anterior compartment (1)
